# Lin28a

Organism: Mus musculus
Source: miEAA, NPInter mature

microRNAs (42):
- mmu-miR-30c-2-3p
- mmu-miR-92a-3p
- mmu-miR-330-3p
- mmu-miR-1892
- mmu-miR-30d-5p
- mmu-miR-669b-5p
- mmu-miR-19a-3p
- mmu-miR-1198-5p
- mmu-miR-743b-3p
- mmu-miR-463-3p
- mmu-miR-322-3p
- mmu-miR-30a-3p
- mmu-miR-6539
- mmu-miR-362-3p
- mmu-miR-107-3p
- mmu-miR-25-3p
- mmu-miR-367-3p
- mmu-miR-381-3p
- mmu-miR-717
- mmu-miR-33-3p
- mmu-miR-742-3p
- mmu-miR-383-5p
- mmu-miR-743a-3p
- mmu-miR-32-5p
- mmu-miR-384-3p
- mmu-miR-363-3p
- mmu-miR-98-5p
- mmu-miR-196a-5p
- mmu-miR-103-3p
- mmu-miR-30b-3p
- mmu-miR-196b-5p
- mmu-miR-669g
- mmu-miR-329-3p
- mmu-miR-19b-3p
- mmu-miR-421-3p
- mmu-miR-30e-3p
- mmu-miR-1970
- mmu-miR-92b-3p
- mmu-miR-599
- mmu-miR-1966-5p
- mmu-miR-128-3p
- mmu-miR-1961
